Non-specific early-onset epileptic encephalopathy ORPHA:442835
Homo sapiens, Enrichr library Orphanet Augmented 2021

Set type: genes associated with a disease
Resource: http://www.orphadata.org/

Genes (138):
AARS1 ABI2 ACTL6B ADCYAP1R1 ADGRA1 ADGRB3 AMER2 AP3B2 ARV1 ASTN1 ATCAY ATP2B3 ATP6V1A BSN C11orf87 CA10 CACNA1A CACNA1B CADM2 CAMKV CDK19 CDK5R2 CELF3 CELF4 CELF5
CHD5 CLASP2 CLTC CLVS2 CNKSR2 CNTN2 CPLX2 CTNNA2 CYFIP2 DALRD3 DHDDS DLG2 DNM1 EEF1A2 ELAVL3 ELAVL4 FGF12 GABRA1 GABRA2 GABRA5 GABRB2 GABRG1 GABRG2 GAD2 GAP43
GDAP1L1 GNG3 GRIA2 GRIA4 GRIN2D GRM1 GRM3 GRM5 HCN1 HPCA HTR5A KCNA2 KCNB1 KCNC1 KCNJ9 KCNQ2 KIF1A KIF1B KIF5A LRRTM3 MMD2 NAPB NCAN NDRG4 NECAP1
NOL4 NRXN1 NSG2 NTRK2 NUS1 NXPH1 OLFM3 OPCML PAK5 PARS2 PEX5L PPFIA2 PPP3CA PREPL PSD2 PTPN5 RBFOX1 RGS8 RIT2 SCG3 SCN2A SCN3A SCN3B SCN8A SCRT1
SEPTIN3 SH3GL2 SLC13A5 SLC17A6 SLC1A2 SLC8A2 SLITRK1 SNAP25 SNAP91 SNCB SRRM4 ST8SIA3 STMN2 STMN4 STXBP1 STXBP5L SULT4A1 SYNGAP1 SYNJ1 SYNPR SYP SYT4 SZT2 TCEAL5 TCEAL6
TMEM151B TMEM179 TMEM196 TRAK1 TTBK1 UBA5 UNC13A UNC79 VSTM2A VSTM2B WWOX YWHAG ZDHHC22
